Organism: Caenorhabditis elegans
Source: Alliance of Genome Resources disease annotations
Evidence codes: IEA electronic annotation

Associated genes (1):
- smp-1 (Sema domain-containing protein;Semaphorin-1A): implicated via orthology, IEA based on SEMA3A (Hsa)

Disease: hypogonadotropic hypogonadism 16 with or without anosmia
A hypogonadotropic hypogonadism that has material basis in mutation in the SEMA3A gene on chromosome 7, sometimes in association with mutations in other genes.
Identifier: DOID:0090080
Synonyms: HH16; SEMA3A-RELATED CONDITION
Parent terms: is a autosomal dominant disease; is a hypogonadotropic hypogonadism; is a Olfaction Disorders
